GO term: potassium ion transmembrane transporter activity
Species: Nakaseomyces glabratus CBS 138
Database: Gene Ontology annotations
Description: Enables the transfer of potassium ions (K+) from one side of a membrane to the other.
Identifier: GO:0015079
Synonyms: potassium transporter activity
Parent terms: is a metal ion transmembrane transporter activity
Child terms with annotated genes: solute:potassium antiporter activity (1); high-affinity potassium ion transmembrane transporter activity (1)
Aspect: molecular function
Evidence codes: IEA electronic annotation; IMP mutant phenotype

Genes annotated directly (2):
- ENA1: enables, IEA
- TRK1 (Trk1p): enables, IMP PMID:27058598

Further genes annotated to more specific terms (1):
- CNH1
